# cell fate specification

Organism: Homo sapiens
Source: Harmonizome dataset GO Biological Process Annotations 2015
Set type: biological process

The process involved in the specification of cell identity. Once specification has taken place, a cell will be committed to differentiate down a specific pathway if left in its normal environment. (Gene Ontology, GO_0001708)

Genes (60):
GSX2, NTRK3, PAX2, HOXD10, CDON, OLIG3, SOX18, GSC, NODAL, FKBP8, POU5F1, PRDM14, MNX1, NRP1, OTX2, EYA1, HOXA11, ISL2, SOX1, PSEN1, PSEN2, POU1F1, RBPJ, NOTCH1, SOX2,
ISL1, CTNNB1, NKX2-2, HNF1B, SMO, DBX1, IHH, EOMES, TENM4, OLIG2, FEV, HOXA13, LHX3, DMRT3, SIX1, MYL2, PAX6, FOXA2, HOXC10, SOX6, TBX6, DMRTA2, ATOH1, SIX2, FOXA1,
EYA2, SOX9, POU4F1, SHH, TBX1, ITGB1, TLX3, ASCL1, NANOG, SOX17

Link: http://amigo.geneontology.org/amigo/term/GO:0001708
